# mir181c

Organism: Homo sapiens
Source: Harmonizome dataset GeneRIF Biological Term Annotations
Set type: biological term
Association: gene-biological term associations from literature-supported statements describing functions of genes
Measurement: association by literature curation

Genes (11):
- COL1A1 (collagen type I alpha 1 chain)
- HOXA1 (homeobox A1)
- IL2 (interleukin 2)
- MIR1-1 (microRNA 1-1)
- MIR10A (microRNA 10a)
- MIR181C (microRNA 181c)
- MIR633 (microRNA 633)
- MIR922 (microRNA 922)
- PLAU (plasminogen activator, urokinase)
- SERPINE1 (serpin family E member 1)
- SMAD7 (SMAD family member 7)
